# absent cerebral aqueduct

Organism: Mus musculus
Source: Mouse Genome Informatics, Mammalian Phenotype annotations of single-gene genotypes

absence of the channel in the mesencephalon that connects the third and fourth ventricles

Genes whose perturbation gives this phenotype (1):
- Kdm2b (lysine (K)-specific demethylase 2B): Kdm2b<tm1Nobu>/Kdm2b<tm1Nobu> PMID:21220025

Identifier: MP:0013000
Synonyms: absent aqueduct of midbrain; absent aqueduct of Sylvius; absent cerebral aqueduct of Sylvius; absent mesencephalic duct; absent mesencephalic vesicle; cerebral aqueduct agenesis
Parent terms: is a abnormal cerebral aqueduct morphology
